# D-alanine transmembrane transport

Organism: Rattus norvegicus
Source: Gene Ontology annotations
Aspect: biological process
Evidence codes: IBA biological aspect of ancestor; ISO sequence orthology

The process in which D-alanine, the D-enantiomer of 2-aminopropanoic acid,  is transported across a lipid bilayer, from one side of a membrane to the other by means of some agent such as a transporter or pore.

Genes annotated directly (1):
- Slc7a10 (solute carrier family 7 member 10): acts upstream of or within, ISO | involved in, IBA

Identifier: GO:0042941
Parent terms: is a amino acid transmembrane transport; is a alanine transport; is a D-amino acid transport; is a carboxylic acid transmembrane transport
